Organism: Saccharomyces cerevisiae S288C
Source: Alliance of Genome Resources disease annotations
Evidence codes: IEA electronic annotation

Associated genes (85):
- GAT1 (Gat1p): implicated via orthology, IEA based on Gata4 (Rno)
- SOD1 (superoxide dismutase SOD1): implicated via orthology, IEA based on SOD1 (Hsa)
- CIT3 (citrate (Si)-synthase CIT3): implicated via orthology, IEA based on Cs (Rno)
- MDH3 (malate dehydrogenase MDH3): implicated via orthology, IEA based on Mdh2 (Rno)
- ALT1 (alanine transaminase ALT1): marker via orthology, IEA based on Gpt (Rno)
- YRB1 (Ran GTPase-binding protein YRB1): marker via orthology, IEA based on Ranbp1 (Rno)
- CYC8 (transcription regulator CYC8): marker via orthology, IEA based on Kdm6a (Rno)
- HOG1 (mitogen-activated protein kinase HOG1): marker via orthology, IEA based on Mapk8 (Rno)
- SIR2 (NAD-dependent histone deacetylase SIR2): marker via orthology, IEA based on Sirt1 (Rno)
- PLC1 (phosphatidylinositol phospholipase C): marker via orthology, IEA based on Plcb1 (Rno), Plcb3 (Rno)
- FRE5 (putative ferric-chelate reductase): marker via orthology, IEA based on Cybb (Rno)
- ALT2 (alanine transaminase ALT2): marker via orthology, IEA based on Gpt (Rno)
- ATP16 (F1F0 ATP synthase subunit delta): marker via orthology, IEA based on Atp5f1d (Rno)
- CIT2 (citrate (Si)-synthase CIT2): implicated via orthology, IEA based on Cs (Rno)
- TRX3 (Trx3p): marker via orthology, IEA based on TXN (Hsa)
- YLR179C (uncharacterized protein): marker via orthology, IEA based on Pebp1 (Rno)
- MDH1 (malate dehydrogenase MDH1): implicated via orthology, IEA based on Mdh2 (Rno)
- CTA1 (catalase A): marker via orthology, IEA based on Cat (Rno)
- MET12 (methylenetetrahydrofolate reductase (NAD(P)H) MET12): implicated via orthology, IEA based on MTHFR (Hsa)
- FOL2 (GTP cyclohydrolase I): marker via orthology, IEA based on Gch1 (Rno)
- TFS1 (Tfs1p): marker via orthology, IEA based on Pebp1 (Rno)
- CTT1 (catalase T): marker via orthology, IEA based on Cat (Rno)
- ALD4 (aldehyde dehydrogenase (NADP(+)) ALD4): implicated via orthology, IEA based on ALDH2 (Hsa)
- MYO1 (myosin 1): marker via orthology, IEA based on Myh6 (Rno), Myh7 (Rno)
- LRO1 (phospholipid:diacylglycerol acyltransferase): implicated via orthology, IEA based on Lcat (Rno)
- RAD57 (putative DNA-dependent ATPase RAD57): implicated via orthology, IEA based on XRCC3 (Hsa)
- AIM14 (putative metalloreductase): marker via orthology, IEA based on Cybb (Rno)
- HMX1 (Hmx1p): marker via orthology, IEA based on Hmox1 (Rno)
- ATG8 (ubiquitin-like protein ATG8): marker via orthology, IEA based on Map1lc3a (Rno)
- YPK3 (putative protein kinase YPK3): marker via orthology, IEA based on Rps6kb1 (Rno)
- MDH2 (malate dehydrogenase MDH2): implicated via orthology, IEA based on Mdh2 (Rno)
- CKB1 (casein kinase 2 regulatory subunit CKB1): marker via orthology, IEA based on Csnk2b (Rno)
- HST2 (histone deacetylase HST2): marker via orthology, IEA based on Sirt3 (Rno)
- BUD2 (GTPase-activating protein BUD2): implicated via orthology, IEA based on DAB2IP (Hsa)
- HSP60 (chaperone ATPase HSP60): marker via orthology, IEA based on Hspd1 (Rno)
- GSH1 (glutamate--cysteine ligase): implicated via orthology, IEA based on GCLC (Hsa)
- ALD6 (aldehyde dehydrogenase (NADP(+)) ALD6): implicated via orthology, IEA based on ALDH2 (Hsa)
- POR2 (putative porin POR2): implicated via orthology, IEA based on Vdac2 (Rno)
- OLI1 (F0 ATP synthase subunit c): marker via orthology, IEA based on ATP5MC2 (Hsa)
- TOR1 (phosphatidylinositol kinase-related protein kinase TOR1): implicated via orthology, IEA based on Mtor (Rno)
- MET13 (methylenetetrahydrofolate reductase (NAD(P)H) MET13): implicated via orthology, IEA based on MTHFR (Hsa)
- TOK1 (Tok1p): marker via orthology, IEA based on Kcnk2 (Rno)
- CKA2 (casein kinase 2 catalytic subunit CKA2): marker via orthology, IEA based on Csnk2a1 (Rno)
- MRK1 (putative serine/threonine protein kinase MRK1): implicated via orthology, IEA based on Gsk3b (Rno)
- CIT1 (citrate (Si)-synthase CIT1): implicated via orthology, IEA based on Cs (Rno)
- ZWF1 (glucose-6-phosphate dehydrogenase): marker via orthology, IEA based on G6pd (Rno)
- GZF3 (Gzf3p): implicated via orthology, IEA based on Gata4 (Rno)
- SCL1 (proteasome core particle subunit alpha 1): implicated via orthology, IEA based on PSMA6 (Hsa)
- STE6 (ATP-binding cassette a-factor transporter STE6): implicated via orthology, IEA based on ABCB1 (Hsa)
- FRE8 (putative ferric-chelate reductase): marker via orthology, IEA based on Cybb (Rno)
- RLM1 (Rlm1p): implicated via orthology, IEA based on MEF2A (Hsa), Mef2c (Rno)
- PEP4 (proteinase A): marker via orthology, IEA based on REN (Hsa)
- FAT1 (long-chain fatty acid transporter FAT1): marker via orthology, IEA based on Slc27a1 (Rno), Slc27a6 (Rno)
- CTS2 (putative chitinase): marker via orthology, IEA based on CHI3L1 (Hsa)
- RIM11 (serine/threonine protein kinase RIM11): implicated via orthology, IEA based on Gsk3b (Rno)
- TOR2 (phosphatidylinositol kinase-related protein kinase TOR2): implicated via orthology, IEA based on Mtor (Rno)
- TRX2 (thioredoxin TRX2): marker via orthology, IEA based on TXN (Hsa)
- RAD50 (MRX complex DNA-binding subunit): implicated via orthology, IEA based on Rad50 (Rno)
- SMK1 (mitogen-activated protein kinase SMK1): marker via orthology, IEA based on Nlk (Rno)
- SOD2 (superoxide dismutase SOD2): implicated via orthology, IEA based on Sod2 (Rno) | marker via orthology, IEA based on SOD2 (Hsa), Sod2 (Rno)
- CKB2 (casein kinase 2 regulatory subunit CKB2): marker via orthology, IEA based on Csnk2b (Rno)
- YLR001C (uncharacterized protein): marker via orthology, IEA based on Postn (Rno)
- NPL3 (mRNA-binding protein NPL3): implicated via orthology, IEA based on Srsf1 (Rno)
- ALD3 (aldehyde dehydrogenase (NAD(+)) ALD3): implicated via orthology, IEA based on ALDH2 (Hsa)
- CKA1 (casein kinase 2 catalytic subunit CKA1): marker via orthology, IEA based on Csnk2a1 (Rno)
- VPS1 (dynamin-like GTPase VPS1): marker via orthology, IEA based on MX1 (Hsa)
- BNI4 (Bni4p): marker via orthology, IEA based on PHACTR1 (Hsa), Phactr1 (Rno) | implicated via orthology, IEA based on PHACTR1 (Hsa)
- YVC1 (Yvc1p): implicated via orthology, IEA based on Trpv1 (Rno)
- ARC1 (Arc1p): marker via orthology, IEA based on Aimp1 (Rno)
- ABF2 (DNA-binding protein ABF2): implicated via orthology, IEA based on Hmgb1 (Rno)
- VPS30 (beclin 1): marker via orthology, IEA based on Becn1 (Rno)
- FZO1 (mitofusin): marker via orthology, IEA based on Mfn2 (Rno)
- KSS1 (mitogen-activated serine/threonine-protein kinase KSS1): implicated via orthology, IEA based on Mapk1 (Rno)
- GLR1 (glutathione-disulfide reductase GLR1): marker via orthology, IEA based on Gsr (Rno)
- SMP1 (Smp1p): implicated via orthology, IEA based on MEF2A (Hsa), Mef2c (Rno)
- SCH9 (serine/threonine protein kinase SCH9): marker via orthology, IEA based on AKT1 (Hsa) | implicated via orthology, IEA based on Akt1 (Rno)
- HST1 (histone deacetylase HST1): marker via orthology, IEA based on Sirt1 (Rno)
- COF1 (cofilin): implicated via orthology, IEA based on Cfl1 (Rno)
- FUS3 (mitogen-activated serine/threonine-protein kinase FUS3): implicated via orthology, IEA based on Mapk1 (Rno)
- TRX1 (thioredoxin TRX1): marker via orthology, IEA based on TXN (Hsa)
- FIS1 (Fis1p): marker via orthology, IEA based on Fis1 (Rno)
- ALD5 (aldehyde dehydrogenase (NAD(P)(+)) ALD5): implicated via orthology, IEA based on ALDH2 (Hsa)
- MGM1 (dynamin-related GTPase MGM1): marker via orthology, IEA based on Opa1 (Rno)
- ATG7 (Atg7p): marker via orthology, IEA based on Atg7 (Rno)
- ALD2 (aldehyde dehydrogenase (NAD(+)) ALD2): implicated via orthology, IEA based on ALDH2 (Hsa)

Further genes annotated to more specific terms (5):
COX2, RHO1, SDH2, SFK1, TEP1

Disease: myocardial infarction
A coronary artery disease characterized by myocardial cell death (myocardial necrosis) due to prolonged ischaemia.
Identifier: DOID:5844
Synonyms: Cardiovascular Stroke; cardiovascular strokes; heart attack; Heart Attacks; LRP8-RELATED CONDITION; Myocardial Infarct
Parent terms: is a coronary artery disease; is a Myocardial Ischemia
Child terms with annotated genes: acute myocardial infarction (11)
